# PMC10086589-EMMM-15-e15674-s016.xlsx-Dataset EV1-Upregulated By miR-31 In HEK 293T Cell EPHA3

Organism: Homo sapiens
Source: Enrichr library Rummagene kinases
Set type: gene sets mined from supplementary tables of open-access papers
Resource: https://rummagene.com/

Genes (489):
TFB2M MED10 ARL1 TUT7 HDAC2 NUFIP1 CCDC86 COA7 CCDC117 CIT ZWINT PGM2L1 SLK AAMP POLE3 SRPRA TK1 MKI67 UBE2T CDT1 NUSAP1 MED4 LATS1 CHERP YJU2
DOHH METTL16 ZNF24 NCOR1 MAD2L1 ADAT2 PIAS1 CYRIB PIAS4 R3HCC1 ERCC5 MTAP MORF4L1 PLS3 DDX10 CEP43 DNAL1 ZFP91 UNC119B ROBO1 FIGNL1 CAMSAP2 PUF60 CNPY3 PANK4
ACBD6 E2F3 KDM2B INTS14 WDR73 CCNH ARGLU1 GALNT2 CIRBP WAPL PPP2R1B ALYREF XXYLT1 WDR1 APLP2 LUC7L2 WDR76 RBM26 EIF3B STAG2 TRMT112 RRN3P2 LUC7L3 RBM17 NFKBIL1
PTS SHTN1 AKAP8L TM9SF3 SLC4A2 SON ZBTB11 RAB18 PHC3 RNF220 TBC1D10B RPF2 CLIP2 MRM3 GNE FOXK1 COG3 TCOF1 BCCIP RSL24D1 GET4 PPID CWC15 ZNF106 PRPF39
RRP36 MKRN4P ECD ORC6 CFDP1 DHX16 GYG1 PFDN6 RHOB UBE2S SDF4 AIDA RNGTT ANKLE2 MAT2A NOL11 R3HCC1L DNAJC3 DNAJB11 TM9SF2 BANF1 METAP2 KCTD5 HSPA1A CHID1
RAVER2 EYA3 CLSPN GTF2B GMEB2 PDCL3 TGOLN2 CNOT7 JUN URGCP CDC123 NCBP2 TMED9 MAPRE3 MAP2K4 KLC2 PTRH2 SMARCAD1 BLMH STMN1 STXBP1 WEE1 MED26 PPP2R2D SMAP1
KIF1B DDX5 NSRP1 XRCC4 PDCD6 DHX40 SPTY2D1 PRP4K INTS13 GALNT1 DDX49 APMAP CALU RRS1 IAH1 STAT1 WRAP53 LRCH1 RAB8A ZMYM1 GINS2 ISOC1 LCOR CFAP36 FAM120C
PPP2R5E YIF1B ITPRID2 PPIL4 GMEB1 FBXO28 RAB2A ENDOG KIF11 BUD23 ARHGEF18 HDGFL2 MCRIP1 ZNHIT6 SLC7A5 TRAF2 ZCCHC3 MCL1 ZNF593 THAP12 HNRNPH1 VPS4A RABGGTB IRF2BP2 REXO1
CCDC174 GINS1 RRN3 AGO2 RAB7A XPA MPRIP NRBF2 SGF29 QRSL1 BUB1 RPN2 MRFAP1L1 RBPJ WDR48 DPH6 PPIE BBX DCUN1D5 SEC62 GEMIN6 KTI12 CTNNAL1 ELOC HSP90AA1
LRRC14 LSR MNAT1 POMP BPGM CHEK1 PPP4R3B SCAF11 STEEP1 KDM3A CEP97 IQSEC1 ZNF800 GPRIN1 TMED4 SRSF6 TAF4 ERCC6L BYSL GMFB ZNF787 DDX47 RBMX2 CETN2 ZNF746
EXOSC4 RFC1 SMN1 SGTA ATP6AP1 YTHDF3 GNL3L RB1CC1 SPEN SMNDC1 LTV1 SNUPN BUB3 ADGRL2 WDR77 SCNM1 CTDSPL2 GRWD1 CAPRIN1 TBL1XR1 PAK4 TTC9C CASK STX18 GINS3
NUBP1 IFT52 BUD31 KPNA2 NCOA3 SREK1 PTPN13 RSRC2 CAPN7 DDX28 KCTD12 YRDC ZNF622 UBL5 RBFOX2 WASF3 PFDN2 ACAT2 TMA16 SBNO1 CCDC9 DDOST CLUH ZC2HC1A HMGCS1
OSBPL2 TSLIG3B EPN1 BNIP1 WDR4 TASOR2 GOLGA4 STRN3 MRFAP1 XRCC3 GMNN PDIA4 TAB2 LRRC8A STX12 TMX3 DTL HDAC4 NSD2 RRM2 PBK COIL TDP2 STX8 DDX18
RAD51C SLC12A7 PATL1 CREBZF HEMK2 HNRNPD RAB9A RIF1 GATC NOPCHAP1 PFDN4 SMN2 SBF1 HAUS7 THNSL1 ARB2A EIF5B OSCP1 TFRC CDCA2 NSDHL WDR70 GOPC CRK NOP16
CYCS RPRD1A SHCBP1 GNAI3 SRSF3 CDC20 TXLNG GAN NUDT1 STK3 HNRNPL PRPF4 CAB39 TAF10 TERF2IP CEP170 GNL2 DYNC1LI2 LANCL1 LARP4 SLC4A7 PPP4R3A UFD1 NCBP2L ALG5
ELOB AAGAB KAT2A BAK1 ERLEC1 CDK8 CCDC12 RBM42 SRSF11 TACC3 ESYT2 RAP1A ZNRD2 AGAP3 SLX9 ACTR5 SEC11A LZTFL1 SPG21 POGK NSMCE2 MKLN1 CENPH ILRUN ANKMY2
SFT2D3 NDUFAF4 UBXN2B SUV39H1 ZBTB7A CEP55 VBP1 METTL2B TNRC6A DCAF7 PFDN5 LARP4B H1-10 LANCL2 GABPA HRAS DNAJA1 BIRC5 HS2ST1 KIF23 METTL2A MOCS2 MAP3K2 PRPF38B ZMYND11
TMED10 COG2 CISD2 STRAP NME7 PLK1 TARS1 GOLGA1 ABT1 CWF19L2 PEF1 RACGAP1 VGLL4 PNN ZKSCAN1 AURKA MKRN1 TCAF1 ELOA UBE2C SRRM1 ESS2 GINS4 CCDC59 ZMPSTE24
STRBP RPTOR KCMF1 M6PR UBE2E3 BLTP3B SMAD5 SNAPC4 ILKAP SMAD4 TAF8 EEA1 FXR2 GPX4 UBE2R2 PIP4K2B PFDN1 BCLAF1 SPTLC2 CDK13 SNAPC3 CTBP2 PURB PDSS1 LMAN2
TMCO1 GTF2F1 ZNHIT2 NEK7 SLC3A2 LSG1 TRNT1 GIPC1 ARHGDIA HSP90AA4P LUC7L RBM19 SCAF1 ESF1

Study: PMC10086589
